# HTLV-I Infections

Organism: Rattus norvegicus
Source: Rat Genome Database disease ontology annotations
Evidence codes: ISO sequence orthology

Diseases caused by HUMAN T-LYMPHOTROPIC VIRUS 1.

Genes annotated directly (1):
- Cd209d (CD209d molecule): susceptibility, ISO PMID:19264667

Further genes annotated to more specific terms (13):
C3, Ctla4, Foxp3, Hnrnpa1, Ifnl1, Il21, Il27, Klrk1, Mmp2, Nfkb1, RT1-Bb, Tnfrsf18, Zeb1

Identifier: DOID:9002670
Synonyms: HTLV-I Infection; Human T-lymphotropic virus 1 infectious disease
Parent terms: is a Deltaretrovirus Infections
Child terms with annotated genes: HTLV-1-associated myelopathy/tropical spastic paraparesis (13)
